GO term: phosphatidylethanolamine biosynthetic process
Species: Mus musculus
Database: Gene Ontology annotations
Description: The chemical reactions and pathways resulting in the formation of phosphatidylethanolamine, any of a class of glycerophospholipids in which a phosphatidyl group is esterified to the hydroxyl group of ethanolamine.
Identifier: GO:0006646
Synonyms: phosphatidylethanolamine anabolism; phosphatidylethanolamine biosynthesis; phosphatidylethanolamine formation; phosphatidylethanolamine synthesis
Parent terms: is a phosphatidylethanolamine metabolic process; is a glycerophospholipid biosynthetic process
Aspect: biological process
Evidence codes: IBA biological aspect of ancestor; IEA electronic annotation; IMP mutant phenotype; ISO sequence orthology; ISS sequence or structural similarity

Genes annotated directly (12):
- Pcyt2 (phosphate cytidylyltransferase 2, ethanolamine): acts upstream of or within, ISO | involved in, IMP PMID:17325045; IEA; IBA; ISO
- Selenoi (selenoprotein I): involved in, ISS; IBA; IEA; ISO
- Chka (choline kinase alpha): acts upstream of or within, ISO | involved in, ISS; IBA; IEA; ISO
- Prkaa1 (protein kinase, AMP-activated, alpha 1 catalytic subunit): acts upstream of or within, ISO
- Alox15 (arachidonate 15-lipoxygenase): involved in, IMP PMID:22503541
- Prkaa2 (protein kinase, AMP-activated, alpha 2 catalytic subunit): acts upstream of or within, ISO
- Cept1 (choline/ethanolaminephosphotransferase 1): involved in, IBA; IEA; ISO
- Etnk1 (ethanolamine kinase 1): acts upstream of or within, ISO | involved in, IBA; IEA; ISO
- Pisd (phosphatidylserine decarboxylase): involved in, ISS; IBA; IEA; ISO
- Etnk2 (ethanolamine kinase 2): acts upstream of or within, IMP (occurs in hepatocyte) PMID:16861741 | involved in, IBA; IEA
- Kat5 (K(lysine) acetyltransferase 5): acts upstream of or within, ISO
- Chkb (choline kinase beta): involved in, ISS; IBA; IEA; ISO
